Compound: rivastigmine
Species: Homo sapiens
Database: DSigDB
Evidence: approved drug, PubChem bioassay activity

Targets (2):
- ACHE (acetylcholinesterase (Yt blood group)): IC50 0.037 uM; IC50 0.7 uM; IC50 0.92 uM; IC50 1.535 uM
- BCHE (butyrylcholinesterase): IC50 0.0301 uM; IC50 0.037 uM; IC50 0.17 uM; IC50 0.179 uM
